# abnormal pancreatic acinar cell zymogen granule morphology

Organism: Mus musculus
Source: Mouse Genome Informatics, Mammalian Phenotype annotations of single-gene genotypes

any structural anomaly of a membrane-bounded, cytoplasmic secretory granule found in pancreatic acinar cells and contains inactive digestive enzyme precursors

Genes whose perturbation gives this phenotype (8):
- Ppt2 (palmitoyl-protein thioesterase 2): Ppt2<tm1Hof>/Ppt2<tm1Hof> PMID:14528005
- Atf4 (activating transcription factor 4): Atf4<tm1Tow>/Atf4<tm1Tow> PMID:17727724
- Bhlha15 (basic helix-loop-helix family, member a15): Bhlha15<tm1Skz>/Bhlha15<tm1Skz> PMID:15003629; Bhlha15<tm1Skz>/Bhlha15<tm1Skz> PMID:11696558; Bhlha15<tm3(cre/ERT2)Skz>/Bhlha15<tm3(cre/ERT2)Skz> PMID:22510200
- Gnptab (N-acetylglucosamine-1-phosphate transferase, alpha and beta subunits): Gnptab<Gt(OST97730)Lex>/Gnptab<Gt(OST97730)Lex> PMID:17962477
- Aqp12 (aquaporin 12): Aqp12<tm1Rai>/Aqp12<tm1Rai> PMID:19726746
- Vamp8 (vesicle-associated membrane protein 8): Vamp8<tm1Hong>/Vamp8<tm1Hong> PMID:18535671
- Serpini2 (serine (or cysteine) peptidase inhibitor, clade I, member 2): Serpini2<pq>/Serpini2<pq> PMID:16184191
- Sc5d (sterol-C5-desaturase): Sc5d<tm1Fdp>/Sc5d<tm1Fdp> PMID:12812989

Further genes annotated to more specific terms (8):
Tk1, Rph3al, Sec23b, Neurod1, Sytl1, Rhbdf1, Cftr, Neurog3

Identifier: MP:0009160
Parent terms: is a abnormal pancreatic acinar cell morphology
Child terms with annotated genes: pancreatic acinar cell zymogen granule accumulation (7); absent pancreatic acinar cell zymogen granule (2)
